combined oxidative phosphorylation deficiency 26
Drosophila melanogaster, Alliance of Genome Resources disease annotations

A combined oxidative phosphorylation deficiency that has material basis in homozygous or compound heterozygous mutation in the TRMT5 gene on chromosome 14q23.1.

Identifier: DOID:0111490
Synonyms: COMBINED OXIDATIVE PHOSPHORYLATION DEFECT TYPE 26; COXPD26; peripheral neuropathy with variable spasticity, exercise intolerance, and developmental delay; PNSED; TRMT5-RELATED CONDITION
Parent terms: is a autosomal recessive disease; is a combined oxidative phosphorylation deficiency
Evidence codes: IEA electronic annotation

Associated genes (1):
- CG32281 (uncharacterized protein): implicated via orthology, IEA based on TRMT5 (Hsa)
